TRAPPIII protein complex
Sus scrofa, Gene Ontology annotations

A complex that functions in anterograde transport at the Golgi and also regulates autophagy. In yeast it includes at least the following subunits: Bet3 (as homodimer), Bet5, Trs20, Trs23, Trs31, Trs33, Trs85. TRAPPIII may include further, as yet undescribed, proteins.

Identifier: GO:1990072
Parent terms: is a TRAPP complex; part of Golgi apparatus
Aspect: cellular component
Evidence codes: IBA biological aspect of ancestor

Genes annotated directly (2):
- TRAPPC8 (trafficking protein particle complex subunit 8): part of, IBA
- TRAPPC5 (trafficking protein particle complex subunit 5): part of, IBA
